Organism: Xenopus tropicalis
Source: Gene Ontology annotations
Aspect: molecular function
Evidence codes: IBA biological aspect of ancestor; IEA electronic annotation

Genes annotated directly (1):
- dhps: enables, IEA; IBA

GO term: deoxyhypusine synthase activity
Catalysis of the reaction: [eIF5A-precursor]-lysine + spermidine = [eIF5A-precursor]-deoxyhypusine + propane-1,3-diamine. Four sub-reactions have been identified,in which the intermediates remain tightly associated with the enzyme: spermidine + NAD+ = dehydrospermidine + NADH; dehydrospermidine + [enzyme]-lysine = N-(4-aminobutylidene)-[enzyme]-lysine + propane-1,3-diamine; N-(4-aminobutylidene)-[enzyme]-lysine + [eIF5A-precursor]-lysine = N-(4-aminobutylidene)-[eIF5A-precursor]-lysine + [enzyme]-lysine; N-(4-aminobutylidene)-[eIF5A-precursor]-lysine + NADH + H+ = [eIF5A-precursor]-deoxyhypusine + NAD+.
Identifier: GO:0034038
Parent terms: is a transferase activity, transferring alkyl or aryl (other than methyl) groups
